# small artery occlusion

Organism: Homo sapiens
Source: Rat Genome Database disease ontology annotations
Evidence codes: IEP expression pattern

This is blockage of blood flow through a small artery, particularly in the brain.

Genes annotated directly (1):
- H19 (H19 imprinted maternally expressed transcript): IEP PMID:33541284

Identifier: DOID:9007434
Parent terms: is a brain small vessel disease; is a Arterial Occlusive Diseases
